microRNA set: Pde10a
Species: Mus musculus
Database: miEAA, miRTarBase mature

microRNAs (5):
- mmu-miR-23a-3p
- mmu-miR-23b-3p
- mmu-miR-297a-5p
- mmu-miR-541-5p
- mmu-miR-7b-5p
